Organism: Homo sapiens
Source: DIANA-TarBase v9

Targets supported by HITS-CLIP (54):
ACOT9 ADSL AMBRA1 ASH2L BMPR2 BOC BORCS5 CHL1 CUX2 DNAJA1 DYNC1H1 EEF1AKMT2 ENO2 ENSG00000258539 ENSG00000284431 FEZ1 HSP90AA1 IGF2BP3 ING4 INSIG1 LARP1 LDHA LRBA LRRC8D LSM14B
MAP4 MATCAP1 MEF2D MMUT N4BP2 NEUROD6 NF1 NFIX NRIP1 PAK3 PCDH9 PIM1 PKM PNMA1 PNN POU3F3 PPFIA2 PRPF40A PTPN5 RIOK3 SBNO1 SFPQ SPTAN1 SRGAP3 TPP2
YWHAG ZMIZ1 ZMYND11 ZNF462

microRNA: hsa-miR-6833-3p
